fatty acid β-oxidation III (unsaturated, odd number)
Saccharomyces cerevisiae, YeastCyc, ConsensusPathDB

Genes (1):
- ECI1 (dodecenoyl-CoA isomerase)
